GO term: double-stranded RNA immune receptor activity
Species: Homo sapiens
Database: Gene Ontology annotations
Description: Combining with a double-stranded RNA and transmitting the signal to initiate an innate immune response.
Identifier: GO:7770072
Synonyms: dsRNA immune receptor activity
Parent terms: is a pattern recognition receptor activity
Child terms with annotated genes: left-handed Z-RNA immune receptor activity (1)
Aspect: molecular function
Evidence codes: IDA direct assay; IEA electronic annotation

Genes annotated directly (1):
- NLRP6 (NLR family pyrin domain containing 6): enables, IDA PMID:34678144; IEA

Further genes annotated to more specific terms (1):
ZBP1
